# Cataract ataxia deafness

Organism: Homo sapiens
Source: Enrichr library Rare Diseases AutoRIF ARCHS4 Predictions
Set type: genes associated with a disease
Resource: https://amp.pharm.mssm.edu/geneshot/

Genes (200):
ABCA2, ABR, ACO2, ACSL1, ADAM11, ADGRB2, ADORA1, AGAP2, AGAP3, AIFM3, AK5, APLP2, ARAP1, ARF3, ARHGEF11, ARL8A, ASPNAT, ATP1A3, ATP2A2, ATP6V1B2, ATP6V1E1, ATXN7L3, BCL2L2, BRSK1, CADM3,
CALM3, CAMK2A, CAMK2B, CAMKK2, CAMTA2, CBX7, CCR1, CD68, CDC50A, CHMP4B, CHN1, CHRM1, CLIP2, CLPTM1, CLSTN3, CNTNAP1, CPLX1, CPLX2, CTSB, CTSZ, DAGLA, DCTN1, DENND5A, DGKZ, DIRAS1,
DNAJB2, DNAJC5, DNAJC6, DNM1, EMILIN2, EPB41L3, FAIM2, FAM163B, FAM168A, FBXL16, FOXO4, GAA, GABARAPL1, GABBR1, GABRD, GAS7, GDI1, GNAI2, GNB1, GPRC5B, GRIN1, GRINA, GRN, HCN2, HPCAL4,
IDS, IGF2R, IGSF8, IQSEC1, IQSEC2, ITPK1, KCNA2, KCNAB2, KCNC1, KCNC3, KCNH3, KCNJ4, KCNJ9, KCNS1, KCNT1, KCTD2, KIAA0513, KIAA0930, KIF5A, LAMP1, LGI3, LMTK1, LYNX1, MADD, MAN2B1,
MAP1A, MAPKAPK2, MAPRE3, MGAT1, MINK1, MRAS, MTURN, NACC2, NCDN, NCF2, NCS1, NDRG2, NDRG4, NFE2L1, NGEF, NPL, NPTN, NPTXR, NRGN, NUCB1, OGDH, OGFRL1, PACSIN1, PCDHGC5, PDZD4,
PHF24, PHYHIP, PI4KA, PICALM, PIP5K1C, PLD3, PLEKHB1, PLEKHM2, PLEKHO2, PNMA8B, PNPLA6, PPFIA4, PPP1R9B, PPP2R2C, PPP2R5B, PPP3R1, PRKACA, PRKAR1B, PRNP, PSAP, PSD, RAB5B, RALGDS, RAP1GAP, RAPGEF1,
RASGRF1, RIMS3, RP5-1187M17.10, RPH3A, RXRA, SBF1, SCN1B, SEPTIN5, SH3BP5L, SIRPA, SLC12A5, SLC17A7, SLC6A17, SLC6A7, SLC8A2, SNAP25, SNCB, SNPH, SORT1, SPRYD3, SPTAN1, SPTBN4, STX1B, SV2B, SYN1,
SYN2, SYNGR1, SYP, TAOK2, TECPR2, TEF, TFE3, THRA, TLN1, TMBIM1, TMEM127, TMEM151B, TOLLIP, TOM1, TOM1L2, TPCN1, TPPP, TUBB4A, USF2, VAMP2, VSNL1, WBP2, YWHAG, YWHAH, ZER1
